Organism: Homo sapiens
Source: Enrichr library GWAS Catalog 2025
Set type: genes mapped to variants associated with a trait
Resource: https://www.ebi.ac.uk/gwas

Genes (447):
ABCG4, ABL1, ABO, ACOXL, ACTB, ACVRL1, ADAP1, ADCY5, ADCY9, ADGRL4, ADK, ADO, AFF1, AGBL2, AKT2, ALDH1A2, AMZ1, ANK1, ANKLE2, ANKRD11, ANTXR2, ANXA6, AOC1, APBB1IP, APOLD1,
ARHGAP15, ARHGAP45, ARHGEF11, ARHGEF3, ARID5B, ARRB2, ARRDC2, ARVCF, ASB3, ATM, ATP2B4, AUTS2, BACH2, BAX, BCL2, BCL2L11, BCL2L2-PABPN1, BEND3, BMF, BORCS5, BRD3, BTNL2, C3, CACNA1S, CAMK4,
CANX, CARMIL2, CASP8, CASZ1, CAV1, CBX7, CCDC170, CCDC66, CCDC69, CCDC92, CCR7, CD28, CD300LF, CD300LG, CD33, CD40LG, CD6, CD69, CD82, CDA, CDC42SE2, CDK13, CDK6, CDKN2A, CERKL,
CERS5, CHCHD10, CIB3, CLEC16A, CMC1, CNN2, CNR2, COL2A1, COL4A1, COLEC10, CORO7, CORO7-PAM16, COX19, CPS1, CRHR1, CSF1, CTDSPL, CTSZ, CX3CR1, CXCL12, CYP4F22, CYRIB, DBP, DCLRE1C, DEF6,
DENND1B, DGKD, DIP2A, DLEU7, DMRTA1, DNAH10, DNAH17, DNMT3A, DNMT3B, DOK2, E2F2, EBF1, EGF, ELF1, ELMO1, ELOVL5, EMID1, EOMES, EPS15L1, ETS1, ETV1, EXPH5, F2, FAM177A1, FAM241A,
FAM53B, FCRLA, FIP1L1, FKBP5, FLACC1, FLNB, FLT3, FMNL2, FN1, FOXP1, FPR1, FRAT1, FUT7, GAS6, GATA2, GATA3, GBF1, GC, GCKR, GCNT2, GIMAP7, GLIS3, GNAI2, GPR75-ASB3, GPRIN3,
GRIK5, GRK5, GUCY1A1, HAVCR1, HBS1L, HDAC7, HELZ, HKDC1, HLA-A, HLA-C, HLA-DOB, HLA-DQA1, HLA-DRB1, HLA-DRB5, HMGA1, HNRNPK, HORMAD1, HORMAD2, HOXA3, HOXA6, HS6ST1, HSF2, HSPA1L, ICAM1, IGF2BP2,
IKBKE, IKZF1, IKZF3, IL13, IL16, IL18RAP, IL27RA, IL2RA, IL7, IL7R, ILRUN, IQGAP1, IRAK1, IRF4, ITGAL, ITGB2, ITPR2, JAG1, JARID2, JAZF1, JMJD1C, JPH2, KALRN, KCNE4, KCTD2,
KCTD9, KDM4B, KIR2DS4, KIR3DL1, KLF12, KLF2, KLF3, KLRC2, KLRC3, KMT5A, KNL1, L3MBTL3, LCP1, LDLRAD3, LETM2, LIN54, LIPC, LMBR1, LPAR6, LSP1, LTA, LTBP3, LY9, LYST, MACROH2A1,
MANBA, MAP2K2, MARK3, MARK4, MCCC1, MCCD1, MEAK7, MED12L, MFSD2B, MICAL3, MICOS10-NBL1, MINK1, MRTFA, MS4A12, MTHFD1, MYCN, MYCT1, MYO1G, NBL1, NBN, NCOR1, NECTIN2, NFATC1, NFATC2, NFIX,
NFKB1, NFKBIA, NHERF1, NIBAN3, NINJ2, NIPSNAP2, NLRC5, NPDC1, NR3C2, NRIP1, NRXN2, NSD1, NUP88, OPN1LW, OPRL1, PABPN1, PAK2, PALM2AKAP2, PAX8, PBRM1, PBX1, PEBP4, PEPD, PGLYRP2, PHF23,
PIEZO1, PIK3AP1, PIK3CD, PINX1, PKD2L1, PKP3, PLAUR, PLCB1, PLCE1, PLEK, PLEKHA6, PLSCR4, PLXNB2, POC1B, POU5F1, PPARD, PPCDC, PPFIA1, PPIL6, PPP2R3C, PPP5C, PREX1, PRF1, PRKAA2, PRKAG3,
PRKCB, PRKX, PRR14, PRTFDC1, PSD4, PTMA, PTPN12, PTPN2, PTPN22, PTPN4, PTPRC, PTPRJ, RAB40A, RABEP1, RAD51B, RAI1, RAP1A, RAP1GAP2, RASA3, RASAL3, RB1, RBBP8, RBMS1, RERE, RILPL2,
RIPOR1, RIPOR2, RIPOR3, ROCK2, RPAP2, RPS10, RPS10-NUDT3, RPS26, RPS6KA1, RREB1, RSPO3, RTN4, RUNX3, S100B, S1PR1, S1PR4, SAE1, SANBR, SBNO1, SBNO2, SCD5, SCML4, SDCBP, SEL1L, SELENBP1,
SETD2, SFI1, SH2B3, SH3TC2, SIGIRR, SIGLEC5, SIRT3, SKAP2, SLC12A1, SLC22A4, SLC29A3, SLC35D1, SLC35G2, SLC45A4, SLC47A1, SLC4A1, SLC4A7, SLC9A4, SMG6, SMG9, SOX7, SP140, SPATA32, SPHK1, SPHK2,
SPIC, SPPL2A, SPTA1, SPTB, SREBF1, SRP9, SSH2, SSPN, ST8SIA4, STAT5B, STK11, STRBP, SUPT3H, SYNRG, TAF8, TAP2, TBC1D1, TET2, TFR2, THADA, THEMIS2, THRB, TLE4, TLN1, TM6SF1,
TMEM171, TNFAIP8, TNFRSF13B, TNFRSF1A, TNIK, TNIP1, TRAF1, TRAF3, TRIM58, TSBP1, TSPAN14, TTC28, TYK2, UBAP2, UBASH3A, UBE2E3, UBE2H, UBE2L3, UBE2O, UMODL1, USP4, USP7, VAV1, VCAM1, VMP1,
VSIR, VSTM4, VWA2, WWOX, ZBTB1, ZBTB25, ZBTB38, ZC3H7B, ZC3HAV1, ZCWPW2, ZFP1, ZFP36L2, ZFPM1, ZMAT5, ZMIZ1, ZNF217, ZNF638, ZNF71, ZNF710, ZNF800, ZNF831, ZNRF3

Set: LYMPHOCYTE COUNT
